Disease: X-linked mutilating palmoplantar keratoderma with periorificial keratotic plaques
Species: Xenopus tropicalis
Database: Alliance of Genome Resources disease annotations
Description: A mutilating palmoplantar keratoderma with periorificial keratotic plaques that has material basis in hemizygous mutation in the MBTPS2 gene on chromosome Xp22.12.
Identifier: DOID:0112012
Synonyms: OLMSX; PPKMX; X-linked Olmsted syndrome
Parent terms: is a X-linked recessive disease; is a mutilating palmoplantar keratoderma with periorificial keratotic plaques
Evidence codes: IEA electronic annotation

Associated genes (1):
- mbtps2 (membrane bound transcription factor peptidase, site 2): implicated via orthology, IEA based on MBTPS2 (Hsa)
